MAP3K15 (Homo sapiens): relations recorded in curated interaction databases

MAP3K15 interacts with CDC37 (IntAct) [PMID 25036637]; CHCHD4 (BioGRID) [PMID 24981860]; HSP90AA1 (BioGRID) [PMID 22939624]; HSP90AB1 (IntAct) [PMID 22939624]; LPCAT1 (BioGRID) [PMID 24981860]; METTL14 (BioGRID) [PMID 36597993]; NME3 (BioGRID) [PMID 24981860]; PRKAB2 (IntAct/BioGRID) [PMID 20562859]; RAB10 (BioGRID) [PMID 26344197]; RRBP1 (BioGRID) [PMID 24981860]; SLC7A5 (BioGRID) [PMID 24981860]; SPNS1 (BioGRID) [PMID 24981860]; SSR1 (BioGRID) [PMID 24981860]; SYCE3 (IntAct/BioGRID) [PMID 28514442, 33961781]; TMX3 (BioGRID) [PMID 24981860]; TNFSF13B (IntAct/BioGRID) [PMID 26186194, 28514442, 33961781]; YWHAE (IntAct/BioGRID) [PMID 31980649]; YWHAH (IntAct/BioGRID) [PMID 28514442, 33961781]; YWHAZ (BioGRID) [PMID 35271311].